L-lysine biosynthetic process
Nakaseomyces glabratus CBS 138, Gene Ontology annotations

The chemical reactions and pathways resulting in the formation of L-lysine, 2,6-diaminohexanoic acid.

Identifier: GO:0009085
Synonyms: lysine anabolism; lysine biosynthesis; lysine formation; lysine synthesis
Parent terms: is a aspartate family amino acid biosynthetic process
Aspect: biological process
Evidence codes: IEA electronic annotation

Genes annotated directly: acts upstream of or within, IEA (6):
- CAGL0F06875g
- CAGL0K07788g
- CAGL0K10978g
- LYS12 (homoisocitrate dehydrogenase)
- LYS21 (homocitrate synthase LYS21)
- LYS9 (saccharopine dehydrogenase (NADP+, L-glutamate-forming))
